microRNA set: NDUFC1
Species: Homo sapiens
Database: miEAA, NPInter precursor

microRNAs (4):
- hsa-mir-6766
- hsa-mir-32
- hsa-mir-99a
- hsa-mir-29c
